Organism: Mus musculus
Source: miEAA, miRTarBase mature

microRNAs (1):
mmu-miR-324-3p

microRNA set: Chrna4
